Compounds and their targets, Probes & Drugs
Organism: Homo sapiens

PD231501: HTR6 (cellular pActivity 7.17)
PD179801: HTR6 (cellular pActivity 7.18)
PD181681: HTR6 (cellular pActivity 7.21)
PD231678: HTR6 (cellular pActivity 7.22)
PD169034: HTR6 (cellular pActivity 7.27); MAOB (covalent)
PD179814: HTR6 (cellular pActivity 7.3)
PD169029: HTR6 (cellular pActivity 7.3); MAOB (covalent)
PD180364: HTR6 (cellular pActivity 7.38)
PD243333: HTR6 (cellular pActivity 7.38)
PD179679: HTR6 (cellular pActivity 7.41)
PD186867: HTR6 (cellular pActivity 7.42)
PD179866: HTR6 (cellular pActivity 7.43)
PD181038: HTR6 (cellular pActivity 7.49)
PD178548: HTR6 (cellular pActivity 7.5)
PD183018: HTR6 (cellular pActivity 7.54)
PD228366: HTR6 (cellular pActivity 7.55)
PD182769: HTR6 (cellular pActivity 7.57)
PD182408: HTR6 (cellular pActivity 7.63)
PD186807: HTR6 (cellular pActivity 7.68)
PD243335: HTR6 (cellular pActivity 7.7)
PD129486: HTR6 (cellular pActivity 7.76)
PD181040: HTR6 (cellular pActivity 7.76)
PD179462: HTR6 (cellular pActivity 7.82)
PD179659: HTR6 (cellular pActivity 7.99)
PD181739: HTR6 (cellular pActivity 8.06)
PD129485: HTR6 (cellular pActivity 8.42)
PD178546: HTR6 (cellular pActivity 8.52)
PD187111: HTR6 (cellular pActivity 8.6)
R-1485: HTR6 (cellular pActivity 8.9)
PD181682: HTR6 (cellular pActivity 8.92)
PD243473: HTR6 (cellular pActivity 9.4)
AVN-492: HTR6 (cellular pActivity 9.68)
E6801: HTR6 (partial agonist; biochemical pActivity 8.7; cellular pActivity 9.43)
DM-1451: HTR7 (agonist; biochemical pActivity 6.7); HTR6 (agonist; biochemical pActivity 6.5)
Elaidamide: HTR7 (allosteric modulator)
SB207710: HTR7 (antagonist; biochemical pActivity 5.4); 5-HT4R (biochemical pActivity 10.1); HTR4 (antagonist; biochemical pActivity 10.2; cellular pActivity 8.28)
PD052069: HTR7 (antagonist; biochemical pActivity 7.5; cellular pActivity 7.5); HTR6 (antagonist; biochemical pActivity 7.77); HTR5A (biochemical pActivity 8.7)
PD092897: HTR7 (biochemical pActivity 5.1; cellular pActivity 5.09); HTR1A (cellular pActivity 6.71)
strychnine: HTR7 (biochemical pActivity 5.3); ADRA1A (biochemical pActivity 5.35)
PD039219: HTR7 (biochemical pActivity 5.8)
